# mmu-miR-17-5p

Organism: Mus musculus
Source: RegNetwork

Targets (1060):
Insc, Ankrd52, Sh3pxd2a, Erc1, Cbll1, Has2, Nrxn1, Tead3, Dazap2, Irf2bp2, Ypel2, Slc35f3, Neurog2, Ppp6r3, Zbtb41, Pknox1, Rnf4, Itprid2, Mycn, Wnk2, Slc33a1, Thoc2, Rgl1, Furin, Zfp91,
Nabp1, Sumf1, Ttc24, Ahctf1, Larp4, Etnk1, Actr1a, Erbin, Il22ra2, Rasd1, Rufy2, Tshz3, Strip2, Tnks2, Vps26a, Pdcd1lg2, Mmp24, Akt3, Plekhm3, Tbc1d8b, Map3k5, Mcfd2, Prrg1, Zfp236, BC037034,
Lin52, Mastl, Zfp367, Frs2, Arel1, Celf2, Nptx1, Golga1, Slc49a4, Rpgr, Srrm2, Slc4a4, Rsrc2, Lhx9, Grip2, Map3k11, Spopl, Syap1, Smad5, Prdm6, Ube2q2, Epha5, Dnajc27, Pxk, Mapk4,
Alx1, Cep55, Slc41a1, Gpr63, Plekho2, Slc25a36, Zfp9, Nrbp1, Nploc4, Stxbp5, Sipa1l3, Fbxo21, Ctsa, Ago1, Ocrl, Creb1, Ppara, Psmc6, Fzd7, Eri1, Kcnq2, Ntn1, Klf9, Ifit3, Btg3,
Tanc2, Fzd3, Abcg4, Mysm1, Nup35, Wac, Cdc37l1, Ptprk, Ptchd1, Ostm1, Vma21, Slc30a10, Cdkn1a, Tnfrsf21, Rgma, Dennd5b, Ajuba, P2rx4, Prr14l, Myo1d, Tmem100, Kif13a, Zbtb47, Ptp4a2, Map3k2,
Ssr2, Cyp26b1, St8sia2, Rasgef1a, Slc40a1, Zdhhc9, Tor1aip2, Apbb2, Ankrd9, Zfp526, Usp46, Retreg3, Ss18l1, Slc1a2, Ino80, Cyld, Col17a1, Scrib, Rybp, Ddhd1, Cyb561d1, Naa30, Wls, Ankrd13c, Acsl4,
Pbx3, Tgfbrap1, Lrch1, Sinhcaf, Fam220a, Nos2, Arap2, Gab1, Cep57, Rell1, Lpcat2, Kdm3a, Cbln4, Arhgef28, Rb1, Ear6, Vdac2, Sike1, Cd274, Egln3, Shoc2, Ptprj, Fmn1, Tiam1, Neurod2,
Map3k12, Kalrn, Abhd16a, Tmod2, Oxr1, Map3k14, Gxylt1, Papola, Tusc2, Tcf4, Crk, Pcyt1b, A830073O21Rik, Rora, Pten, Cxcl12, Rps3, Vldlr, Dcun1d3, E2f5, Lypd6, Unkl, Slc25a27, Sema4b, Stat3,
Slc30a3, Tnrc6b, Tppp, Actl6a, Kdm2a, Snai1, Sulf1, Itgb8, Sp8, Qdpr, Irf1, Rlim, Arid4a, Napepld, Camta1, Ube2j1, Uevld, Chd5, Sack1h, Mbtps1, Ankrd50, Mknk2, Arhgap26, Hmga2, Sar1b,
Kmt2b, Fbxl4, Ptpn4, Ezh2, Pde3b, Phf1, Maf1, Rbbp7, Liph, Usp3, Cxadr, D930048N14Rik, Efnb1, Spty2d1, Kif3b, Ldoc1, Znrf1, Col4a3, Mkrn1, Dab2, Dok4, Scml2, Dusp2, Afg1l, Ankfy1,
Rbsn, Ficd, Kif5a, Susd6, Nfic, Pdia6, Dnmt1, Fat2, Ube3c, Crybg3, Rpp30, Pfn2, Ttn, Usp24, Tmem65, Rapgef2, Tmem168, Cep63, Olfm1, Srgap3, Golm2, Derl2, Map3k9, Camk2n2, Lima1,
Prune1, Dip2c, Arhgef11, Snx8, Dyrk1a, Kpna2, Reps2, Nol4, Samtor, Tbrg1, Rhoc, Smoc2, Fbxw11, Bambi, Rnf6, Sirt7, Zfp365, Znfx1, Mycl, Smad7, Fgd1, Tnfaip1, Kmt5b, Gramd1a, Sar1a,
Dnal1, Rassf2, Runx1, Cenpo, Fmnl3, Dsg4, Slc67a2, Ptprd, Uchl1, Golga2, Relch, Kpna3, Stx6, Cep97, Camta2, Pkd1, Prr15, Phaf1, Plekhm1, Btbd10, Cry2, Itch, Frmpd4, Heg1, Magi2,
AI987944, Rps6ka4, Fndc3a, Gpc6, Dyrk4, Dcaf6, Parp6, Ccdc50, B4galt4, E2f3, Tgoln2, Sema5a, Tmem123, Klf11, Ephb4, Gsn, Zic1, Rbm15, Alkbh5, Slc4a7, Zfp704, 2510009E07Rik, Ngrn, Retreg2, Fam117a,
Jtb, Aff4, Myh14, Pdgfra, Zbtb43, Trp53inp1, Rabep1, Rps6ka5, Fam219b, Qki, Pcdhac2, Frmd6, Eeig1, Sema4g, Nbea, Pcdha7, Topors, Pafah1b1, Ankmy2, Zbtb6, Wdr45, Dynlt5, Wasf1, Cers6, Sall3,
Ythdf3, Trim37, Zfp800, Tnfsf11, Qtman, S1pr1, Ahnak, Sorbs2, Taok1, Rgmb, Ptgfrn, Il6st, Cygb, Neurog3, Irx5, Rras2, Fgd4, Wnt9b, Eif4g2, Itfg1, Ap3d1, Hsd17b11, Mfn2, Unk, Srpk2,
Ubr5, Tanc1, Pou6f1, Rbfox1, Arhgef3, Limk1, Pnma8a, Npat, Mtmr3, Tsg101, Ube2w, Nbl1, Brd1, Midn, Slc22a15, Pcdha11, Zdhhc8, Gabpb1, Ppp1r21, Pgbd5, Miso1, Eif5a2, Trim3, D030056L22Rik, Elavl2,
Magi3, Thra, Gm10521, Mylip, Arid4b, BC030336, Atxn1l, Yes1, Nedd4l, Chd9, Atad2, Arhgap35, Cnot7, Lhx8, Arhgap1, Pkd2, Ormdl3, Dock4, Elf4, Atp2b2, Pcdha4, Slc6a9, Hsd3b4, Ankib1, Fyn,
Zfyve26, B4galnt1, Mterf4, Epha4, Lif, Zbtb4, Fnbp4, Pramel4, Ino80d, Flt1, Tmcc1, Reep3, Skil, 5730460C07Rik, Micu1, Foxj3, Neto2, Npas2, F2rl2, Ldlrap1, Rab11fip4, Jpt1, Rhov, Rnaseh2c, Timp2,
Zfp68, Lrrc4b, Celsr2, Dctn2, Clip4, Nr2c1, Ppp2r2a, Sf3b1, Fgd5, Atl3, Ski, Ncr1, Stk38, Ufc1, Laptm4a, Aktip, Kmt2a, Phtf1, Hs3st5, Lmo3, Epb41, Pcdha2, Slc6a5, Ccser2, Enpp5,
Fxr1, Ubc, Fam3c, Rgs7bp, Hbp1, Thoc7, Pcdhac1, Phlpp2, Sema7a, Fcho2, Fbxo31, Lpgat1, Taf12, Nagk, Zfp708, Map2, Igf2bp1, Tcf20, Cd53, Ism1, Mynn, Epha7, Ank2, Ubfd1, Lbp,
Med13, Pcnx2, Tmcc3, Ndn, Ppp6c, Mcl1, Rab12, Steep1, Tet3, Atxn1, Polr3g, Wfs1, Nufip2, Rab11fip1, St8sia3, Slc19a2, Robo2, Mgll, Hsd11b2, Ca10, Zfp697, Snx12, Arl4a, Kdm6b, Eif4e2,
Ffar3, Cybb, Phf6, Chic1, Pcdha3, Prrx1, Tmem50b, Scn1a, Zfp362, Myl6b, Atg2a, Nrp2, Zfp385a, Nanos1, Sertad2, Dapk2, M6pr, Cadm2, Wnk1, Wwtr1, Iqsec1, Mapk14, Zfp532, Entrep2, Cpne2,
Rc3h2, Gda, Tiam2, Slc16a6, Mef2c, Chmp4c, Rasip1, Slc2a4, Satb2, Brms1l, Rarb, Plekha7, Lamc1, Pik3r1, Eepd1, Srsf12, Fbxo41, Cyp46a1, Armc8, Phtf2, Eloa, Rpia, Adamts5, Tet2, Apcdd1,
Ccnd2, Lamp2, Zbtb7a, Tbcel, Gbf1, Ccnd1, Cc2d1a, Atp11c, Bcl11b, Dcp2, Nr1h4, Phyhip, Lrp8, Kctd1, Klf12, Nr2c2, Ppp2r1b, Bmpr2, Msl1, Dcaf8, Gad2, Vsx1, Cnot4, Cstf2t, Dnajb9,
Pik3ap1, AI316807, Sfpq, Fam13c, Npas3, Cavin3, Map3k13, Dnmt3a, Pcdha12, E2f1, Usp32, Zfp711, Arhgap12, Ccnj, Mecp2, Zfp148, Fbxl5, Hif1an, Grhl2, Csgalnact1, Col4a4, Coro2b, Rsrp1, Otud4, Cfap97,
Txnip, Rgs8, Alx4, Irf9, Fosl2, Tmem127, Srcin1, Atp1a2, Klhl28, Nrbf2, Arhgef18, Mtf1, Isoc1, Rcan3, Serp1, Rab8b, Rassf8, Pkia, Eif2b5, Dynlt2b, Lhx6, Tmem164, Mapk9, Klhl20, Ccng2,
Crot, Ptbp1, Eif5b, Hif1a, Marchf8, Nhlh1, Ccdc7b, Fbxo39, Wdr37, Taok2, Klhl2, Caml, Rnase2a, Ptpn21, Rasa2, Arl4c, Zdhhc1, Map7, Tgfbr2, Klf10, Ezh1, Fam168a, Neurod1, Zbtb9, Ppp3r1,
Azin2, Zfhx4, Pcdha1, Gnl1, Skor1, Phip, Tbx3, Sbno1, Polq, Ipo9, Pcdha9, Map7d2, Jazf1, Fyco1, Hemk2, Sos1, Sybu, Marchf6, Plekhg5, Sema3c, Il17rd, Nhsl3, Osbp2, Dcbld2, Morf4l1,
Epb41l5, Ulk1, Dgke, Hlf, Rfx4, Mink1, Cd69, Ppp1r3e, Bcl2l2, Styx, Tmub2, Mier1, Gosr1, Pxdn, Pank3, Nt5dc2, Dip2a, Sqstm1, Zbtb18, Clock, Rab11fip5, Ncoa2, Pcdha5, Rab5b, Xrn1,
Ssx2ip, 4930519G04Rik, Tardbp, Trp53inp2, Metap1, Ppp1r3b, Rsbn1, Olfm3, Rgs17, Nfib, Lama3, Dnaja2, Pcdha6, Fbxo10, Luc7l3, St6galnac6, Pfkp, Phf7, Zbtb44, Bnip2, Josd1, Fnbp1l, Vegfa, Rragd, Zfp512b,
Trir, Pde5a, App, Ankrd17, Ano6, St6galnac3, Psg29, Slc17a7, Pcdha10, Ate1, Itpripl2, Zfp217, Spry4, Jak1, Tor1b, Bicd2, Scrt2, Atg2b, Shc4, Arhgef10, Rnf128, Lrrk1, Emsy, Fjx1, Panx2,
Wee1, Atg7, Elovl7, Ereg, Xrcc4, Col19a1, Kmt2c, Irak2, Ctdspl2, Tnrc6c, Tal1, Ppp1r3a, Myf5, Zfp292, Socs7, Nek9, Zfp827, Zfp652, Fbxo28, Rap2c, Dennd10, Mfap3l, Cdk2, Hapstr1, Rapgefl1,
Fgf4, Snx16, Prdm12, Dpysl5, Cpne4, Gigyf1, BC013529, Uck2, E2f2, Trpv6, Map3k1, Rnf13, Sp1, Mex3d, Ctsf, Heatr1, Ptpro, Kbtbd8, Pip4k2a, Sorl1, Dync1li2, Cntnap1, Slc4a8, Nfat5, Mapre1,
Ddx5, Gnpnat1, Hmbox1, Osbpl5, Neurog1, Smad6, Dctn4, Cic, Fastk, Tsc22d2, Rnf2, Arhgef4, Il6ra, Pcdha8, Gpr137c, Ttc9, Pcsk6, Rab30, Iqsec2, Cfl2, Dnajc2, St8sia4, Med12l, Gabbr2, Dusp8,
Elk4, Dmtf1, Asb8, Akap13, Plekha3, Ero1b, Hmgb3, Pxylp1, Agfg2, Plagl2, Ash1l, Rasl11b, Cacna2d1, Vash2, Atg16l1, Magee1, Pitpna, Sdhd, Cnot12, Sik1, Zfp213, Dsn1, Sh3bp5, Rbl1, Adora2b,
Acbd5, Sult1a1, Tgoln1, Tbc1d12, Xiap, Sash1, St3gal1, Luzp1, Nrip3, Fbxl3, Rock2, Zfta, Abca1, Eea1, Map3k8, Mmp23, Rad21, Rnf38, Tob2, Dpysl2, Pip4k2c, Rps6ka1, Grm7, Tmed8, Pthlh,
Hycc2, Shtn1, Ankrd44, Ndel1, Lats1, Btbd7, C2cd2, Egr2, Nacc2, Dstyk, AW146154, Msh2, Sgms1, Foxa1, Slc30a1, Scn2a, Myt1l, Rubcn, Hs2st1, Fndc3b, Dnajb5, Zfpm2, Cacul1, Pak5, Kat2b,
Foxj2, Asf1a, Ppm1g, Tle4, Oga, Rrm2, Pafah1b2, Prr16, Slc72a1, Gnb5, Abhd5, Cep120, Il25, Slc24a2, Slc16a12, Arl5a, Etv1, Slain2, F3, Camk2n1, Trip10, Pkn2, Mllt6, Pkd2l2, Chrna2,
Bcl2l11, Elac1, Kcnj10, Ubxn2b, Akap17b, Tmem64, Kcna5, Slc16a9, Bahd1, 6030458C11Rik, Prex1, Scn8a, Egfr, Adam9, Elk3, Socs6, Frmd4a, Elovl6, Sclt1, Foxb1, Tbc1d9, Acer2, Ncoa3, Set, Scamp5,
Tspan9, Lrig1, Paf1, Cald1, Dpp3, Nckap5, Kif26b, Dnm2, Sfmbt1, Gpr88, Fat4, Pak3, Dmrta2, Tnrc6a, Sntb2, Vasp, Ppp1r9a, Eppin, Stc1, Marchf4, Asb3, Ints13, Gid4, Adm, Hspa5,
B130024G19Rik, Adipor2, Acad8, Pcbp2, Slc22a23, Plcb1, Tafa1, Sall1, Twf1, Ing4, C80913, Rbl2, Psd, Ip6k1, Rnf150, Csf1, Mat2b, Crct1, Igsf10, Tubgcp5, Fam117b, Aak1, Tslp, Smoc1, Zhx2,
Rab22a, Habp4, Smg1, Garem1, Cops8, U2surp, Csnk1g1, Ddias, Rb1cc1, Mapre3
